Organism: Drosophila melanogaster
Source: Gene Ontology annotations
Aspect: cellular component
Evidence codes: IBA biological aspect of ancestor; IDA direct assay; IEA electronic annotation; ISS sequence or structural similarity

Genes annotated directly (26):
- Dhc93AB (Dynein heavy chain at 93AB): located in, IEA
- kl-3 (male fertility factor kl3): is active in, IDA PMID:34553759
- Kpc1 (Kip1 ubiquitination-promoting complex subunit 1): located in, IDA PMID:33378371
- Dhc16F (Dynein heavy chain at 16F): is active in, IDA PMID:34553759 | located in, IEA
- Pkd2 (Polycystic kidney disease 2): located in, IDA PMID:33378371
- sac (sterile affecting ciliogenesis): located in, IDA PMID:34822845
- Sdic4 (Sperm-specific dynein intermediate chain 4): located in, ISS
- Rsbp15 (Radial spoke binding protein 15): located in, IDA PMID:31281031
- Sdic1 (Sperm-specific dynein intermediate chain 1): located in, IDA PMID:9859991
- Kpc2 (Kip1 ubiquitination-promoting complex subunit 2): located in, IDA PMID:33378371
- Rsph3 (Radial spoke head protein 3): located in, IDA PMID:31281031
- CG14325 (uncharacterized protein): located in, ISS
- mmm (missing minor mitochondria): located in, IDA PMID:34822845
- Dhc98D (Dynein heavy chain at 89D): is active in, IDA PMID:34553759
- Rae1 (Rae1): located in, IDA PMID:23788425
- Dhc36C (Dynein heavy chain at 36C): is active in, IDA PMID:34553759 | located in, IEA
- Dhc62B (Dynein heavy chain at 62B): is active in, IDA PMID:34553759 | located in, IEA
- Sdic2 (Sperm-specific dynein intermediate chain 2): located in, ISS
- Mst77F (Male-specific transcript 77F): located in, IDA PMID:15988027; IDA PMID:20138392; IDA PMID:27810970
- gdrd (goddard): located in, IDA PMID:33712569
- Mst98Cb (Male-specific RNA 98Cb): located in, IDA PMID:8441407
- Mst98Ca (Male-specific RNA 98Ca): located in, IDA PMID:8441407
- Bug22 (Basal body up regulated gene 22): is active in, IBA | located in, IDA PMID:24414207
- djl (don juan like): located in, IDA PMID:16477641
- Mst87F (Male-specific RNA 87F): located in, IDA PMID:2835228
- Dnah3 (dynein, axonemal, heavy chain 3): is active in, IDA PMID:34553759 | located in, IEA

Genes annotated directly: is active in, IBA (8):
CG17118, CG30268, CG30275, CG7131, Hydr2, Sdb, TTLL3A, TTLL3B

GO term: sperm flagellum
A microtubule-based flagellum (or cilium) that is part of a sperm, a mature male germ cell that develops from a spermatid.
Identifier: GO:0036126
Synonyms: sperm cilium; sperm tail
Parent terms: is a 9+2 motile cilium
